# Ajmalicine

Organism: Homo sapiens
Source: DSigDB
Evidence: PubChem bioassay activity

Targets (4):
- CYP1A2 (cytochrome P450 family 1 subfamily A member 2)
- CYP2C9 (cytochrome P450 family 2 subfamily C member 9): Potency 10.0 uM
- CYP2D6 (cytochrome P450 family 2 subfamily D member 6 (gene/pseudogene)): Potency 0.002 uM; Potency 0.0079 uM
- CYP3A4 (cytochrome P450 family 3 subfamily A member 4): Potency 10.0 uM
